Organism: Homo sapiens
Source: MSigDB 2026.2.Hs, GO biological process

Members (156):
ABCB1, ANO1, ANO10, ANO2, ANO3, ANO4, ANO5, ANO6, ANO7, ANO8, ANO9, APOL1, AQP6, ATP8B1, BEST1, BEST2, BEST3, BEST4, BSND, CA2, CASR, CCT8L2, CFTR, CHGB, CLCA1,
CLCA2, CLCA4, CLCC1, CLCN1, CLCN2, CLCN3, CLCN4, CLCN5, CLCN6, CLCN7, CLCNKA, CLCNKB, CLIC1, CLIC2, CLIC3, CLIC4, CLIC5, CLIC6, CLNS1A, DCD, FXYD3, GABRA1, GABRA2, GABRA3, GABRA4,
GABRA5, GABRA6, GABRB1, GABRB2, GABRB3, GABRD, GABRE, GABRG1, GABRG2, GABRG3, GABRP, GABRQ, GABRR1, GABRR2, GABRR3, GLRA1, GLRA2, GLRA3, GLRB, GOPC, GPHRA, GPHRB, KCNK1, KCNK2, KCNQ1,
LRRC8A, LRRC8B, LRRC8C, LRRC8D, LRRC8E, MCOLN1, MCOLN3, MFSD8, OCA2, OSTM1, P2RX5, P2RY4, PACC1, PANX1, PDZK1, RAB11B, SLC12A1, SLC12A2, SLC12A3, SLC12A4, SLC12A5, SLC12A6, SLC12A7, SLC12A8, SLC12A9,
SLC13A1, SLC17A3, SLC17A5, SLC17A6, SLC17A7, SLC17A8, SLC19A1, SLC1A1, SLC1A2, SLC1A3, SLC1A4, SLC1A7, SLC25A14, SLC25A27, SLC26A1, SLC26A10P, SLC26A11, SLC26A2, SLC26A3, SLC26A4, SLC26A5, SLC26A6, SLC26A7, SLC26A8, SLC26A9,
SLC39A14, SLC4A1, SLC4A10, SLC4A11, SLC4A2, SLC4A3, SLC4A4, SLC4A5, SLC4A7, SLC4A8, SLC4A9, SLC5A5, SLC5A6, SLC5A8, SLC6A1, SLC6A14, SLC6A2, STC1, TCAF1, TCAF2, TMC4, TMEM87A, TRPA1, TSPO, TTYH1,
TTYH2, TTYH3, UCP2, VDAC1, VDAC2, VDAC3

Gene list: GOBP_MONOATOMIC_ANION_TRANSPORT
monoatomic anion transport
Exact source: GO:0006820
